microRNA set: NAD Biosynthesis II (from tryptophan)
Species: Homo sapiens
Database: miEAA, miRPathDB WikiPathways mature

microRNAs (1):
hsa-miR-4683
